Organism: Homo sapiens
Source: Enrichr library Cancer Cell Line Encyclopedia
Set type: genes highly expressed in a cancer cell line relative to other lines
Resource: https://portals.broadinstitute.org/ccle/home

Genes (35):
- ACTRT3 (actin related protein T3)
- AP4S1 (adaptor related protein complex 4 subunit sigma 1)
- ARHGEF26-AS1 (ARHGEF26 antisense RNA 1)
- BBS5 (Bardet-Biedl syndrome 5)
- BDNF-AS (BDNF antisense RNA)
- CADM4 (cell adhesion molecule 4)
- CALB1 (calbindin 1)
- CCRL2 (C-C motif chemokine receptor like 2)
- CFAP299 (cilia and flagella associated protein 299)
- CGRRF1 (cell growth regulator with ring finger domain 1)
- ECSCR (endothelial cell surface expressed chemotaxis and apoptosis regulator)
- FKBPL (FKBP prolyl isomerase like)
- ISLR2 (immunoglobulin superfamily containing leucine rich repeat 2)
- KISS1 (KiSS-1 metastasis suppressor)
- KRABD1 (KRAB domain containing 1)
- LOC100505820
- LOC100506271 (uncharacterized LOC100506271)
- LOC100506582
- LOC100506929 (uncharacterized LOC100506929)
- LOC100507392
- LOC645431
- LRRC61 (leucine rich repeat containing 61)
- MMEL1 (membrane metalloendopeptidase like 1)
- NELFE (negative elongation factor complex member E)
- PLA2G7 (phospholipase A2 group VII)
- RASL10A (RAS like family 10 member A)
- SFTA1P (surfactant associated 1, lncRNA)
- SNHG29 (small nucleolar RNA host gene 29)
- SUSD2 (sushi domain containing 2)
- SYT15 (synaptotagmin 15)
- TNFRSF10C (TNF receptor superfamily member 10c)
- TOGARAM2 (TOG array regulator of axonemal microtubules 2)
- TSNARE1 (t-SNARE domain containing 1)
- WNT16 (Wnt family member 16)
- ZAR1 (zygote arrest 1)

Gene list: SW1990 PANCREAS
